Organism: Caenorhabditis elegans
Source: Gene Ontology annotations
Aspect: biological process
Evidence codes: IDA direct assay; IEA electronic annotation; IMP mutant phenotype

Genes annotated directly (9):
- atg-18 (Autophagy-related protein 18): involved in, IMP PMID:21183797
- bec-1 (Beclin homolog): involved in, IMP PMID:21183797
- ced-6 (Cell death protein 6): involved in, IEA
- cmd-1 (Calmodulin;EF-hand domain-containing protein): involved in, IMP PMID:14703012
- cpl-1 (Cathepsin L-like): involved in, IMP PMID:24829385
- crn-2 (Deoxyribonuclease TATDN1): involved in, IMP PMID:12718884
- crn-3 (Exosome complex component 10 homolog): involved in, IDA PMID:12718884
- klf-1 (Kruppel-like factor 1): involved in, IMP PMID:18680432
- unc-51 (Serine/threonine-protein kinase unc-51): involved in, IMP PMID:21183797

Further genes annotated to more specific terms (24):
- apr-1 (Adenomatous polyposis coli protein;Adenomatous polyposis coli protein-related protein 1)
- ccz-1 (Vacuolar fusion protein CCZ1 homolog)
- ced-1 (Cell death abnormality protein 1)
- ced-10 (Ras-related protein ced-10)
- ced-12 (Cell death abnormality protein 12)
- ced-2 (Cell death abnormality protein 2;SH3 domain-containing protein)
- ced-8 (Cell death abnormality protein 8)
- dyn-1 (Dynamin)
- gsk-3 (Glycogen synthase kinase-3)
- lis-1 (Lissencephaly-1 homolog)
- lst-4 (PX domain-containing protein;Sorting nexin lst-4)
- mig-2 (Ras-related C3 botulinum toxin substrate 1;Signal recognition particle protein)
- mom-5 (Protein mom-5)
- piki-1 (Phosphatidylinositol 3-kinase piki-1)
- psr-1 (Bifunctional arginine demethylase and lysyl-hydroxylase psr-1;JmjC domain-containing protein)
- rab-14 (Ras-related protein Rab-14)
- rab-5 (small monomeric GTPase)
- rab-7 (Ras-related protein Rab-7a)
- sand-1 (Vacuolar fusion protein MON1 homolog)
- snx-1 (PX domain-containing protein)
- snx-6 (PX domain-containing protein;Sorting nexin/Vps5-like C-terminal domain-containing protein)
- ttr-52 (Transthyretin-like protein 52)
- vps-18 (Vacuolar protein sorting-associated protein 18 homolog)
- vps-34 (Phosphatidylinositol 3-kinase catalytic subunit type 3)

GO term: apoptotic cell clearance
The recognition and removal of an apoptotic cell by a neighboring cell or by a phagocyte.
Identifier: GO:0043277
Synonyms: apoptotic cell removal; efferocytosis; programmed cell clearance
Parent terms: is a phagocytosis
Child terms with annotated genes: engulfment of apoptotic cell (12); recognition of apoptotic cell (2); phagosome maturation involved in apoptotic cell clearance (12)
